Disease: vulvovaginal candidiasis
Species: Homo sapiens
Database: Alliance of Genome Resources disease annotations
Description: A candidiasis that involves fungal infection of the vaginal mucous membranes in women caused by Candida albicans. The symptoms include intense vulval pruritus, burning, erythema and dyspareunia associated with a creamy white, curd-like discharge.
Identifier: DOID:2272
Synonyms: candidal cervix; candidal vulvovaginitis; candidiasis of vulva and vagina; monilial vaginitis; monilial vulvovaginitis; vulvovaginal candidiases
Parent terms: is a candidiasis; is a vulvovaginitis
Evidence codes: IAGP association of genotype and phenotype; IEP expression pattern

Associated genes (2):
- CXCL8 (C-X-C motif chemokine ligand 8): marker, IEP PMID:18243333
- MBL2 (mannose binding lectin 2): implicated, IAGP PMID:17470593
